CARMOXIROLE
Homo sapiens, Probes & Drugs

Targets (7):
- ALOX15 (arachidonate 15-lipoxygenase): biochemical pActivity 4.4
- KDM4E (lysine demethylase 4E): biochemical pActivity 4.4
- HSD17B10 (hydroxysteroid 17-beta dehydrogenase 10): biochemical pActivity 4.5
- DRD2 (dopamine receptor D2): agonist
- KMT2A (lysine methyltransferase 2A): biochemical pActivity 4.9
- TDP1 (tyrosyl-DNA phosphodiesterase 1): biochemical pActivity 4.2
- APEX1 (apurinic/apyrimidinic endodeoxyribonuclease 1): biochemical pActivity 8.0
